# NDC80

Organism: Saccharomyces cerevisiae
Source: YeastEnrichr library PPI Hubs BioGRID 2018
Set type: interaction partners of the named gene

Genes (102):
- NKP2 (Nkp2p)
- ADY3 (Ady3p)
- SMT3 (SUMO family protein SMT3)
- SSE1 (adenyl-nucleotide exchange factor SSE1)
- STU2 (Stu2p)
- SPC25 (kinetochore-associated Ndc80 complex subunit SPC25)
- KEL2 (Kel2p)
- JNM1 (Jnm1p)
- DAD1 (Dad1p)
- DMC1 (recombinase DMC1)
- NIP100 (Nip100p)
- GLC7 (type 1 serine/threonine-protein phosphatase catalytic subunit GLC7)
- NIS1 (Nis1p)
- SMC5 (DNA repair ATPase SMC5)
- HSK3 (Hsk3p)
- SPC19 (Spc19p)
- MPS1 (serine/threonine/tyrosine protein kinase MPS1)
- MCM21 (Mcm21p)
- MSB2 (Msb2p)
- NNF1 (MIND complex subunit NNF1)
- FIN1 (Fin1p)
- KRE28 (Kre28p)
- BBC1 (Bbc1p)
- UBR2 (putative ubiquitin-protein ligase UBR2)
- YDL057W (uncharacterized protein)
- SNN1 (Snn1p)
- UBC9 (E2 SUMO-conjugating protein UBC9)
- DHH1 (DExD/H-box ATP-dependent RNA helicase DHH1)
- SSA1 (Hsp70 family ATPase SSA1)
- FAA2 (medium-chain fatty acid-CoA ligase FAA2)
- YPK3 (putative protein kinase YPK3)
- SPA2 (Spa2p)
- UFD1 (polyubiquitin-binding protein UFD1)
- DYN1 (dynein heavy chain)
- SPC105 (kinetochore-microtubule binding complex subunit SPC105)
- TOM20 (TOM complex receptor protein TOM20)
- FRT1 (Frt1p)
- YBP2 (Ybp2p)
- COG2 (Golgi transport complex subunit COG2)
- ARC35 (Arc35p)
- BUD14 (protein phosphatase regulator BUD14)
- HSE1 (ESCRT-0 subunit protein HSE1)
- HGS
- BOI1 (Boi1p)
- CNS1 (HSP70/90 family co-chaperone CNS1)
- NDC80 (kinetochore-associated Ndc80 complex subunit NDC80)
- SEC2 (guanine nucleotide exchange factor SEC2)
- DAM1 (Dam1p)
- NUF2 (kinetochore-associated Ndc80 complex subunit NUF2)
- KNS1 (serine/threonine protein kinase KNS1)
- CSE4 (centromeric DNA-binding histone H3-like protein CSE4)
- MRX12 (Mrx12p)
- BZZ1 (Bzz1p)
- SLA1 (cytoskeletal protein-binding protein SLA1)
- SMI1 (Smi1p)
- BOI2 (Boi2p)
- YLR456W (pyridoxal 5'-phosphate synthase)
- MSH5 (MutS family protein MSH5)
- YDL199C (uncharacterized protein)
- PRP45 (mRNA splicing protein PRP45)
- SPO21 (Spo21p)
- IPL1 (aurora kinase)
- NEK2
- BIL1 (Bil1p)
- SLX5 (SUMO-targeted ubiquitin ligase complex subunit SLX5)
- PTK2 (protein kinase PTK2)
- VMA1 (H(+)-transporting V1 sector ATPase subunit A)
- PEX13 (peroxin PEX13)
- SSA2 (Hsp70 family chaperone SSA2)
- CDC12 (septin CDC12)
- SPC24 (kinetochore-associated Ndc80 complex subunit SPC24)
- PUF2 (Puf2p)
- MTW1 (MIND complex subunit MTW1)
- SMC2 (condensin subunit SMC2)
- STU1 (Stu1p)
- CTF19 (Ctf19p)
- TIF3 (Tif3p)
- SPC34 (Spc34p)
- VAB2 (Vab2p)
- END3 (End3p)
- SHE3 (She3p)
- MCM6 (MCM DNA helicase complex subunit MCM6)
- MRP4 (mitochondrial 37S ribosomal protein uS2m MRP4)
- SPC110 (Spc110p)
- ATG17 (protein kinase regulatory subunit ATG17)
- SWI1 (Swi1p)
- SHO1 (osmosensor SHO1)
- CCR4 (CCR4-NOT core exoribonuclease subunit CCR4)
- NFI1 (SUMO ligase NFI1)
- MED4 (Med4p)
- MAD1 (coiled-coil domain-containing protein MAD1)
- CDC5 (polo kinase CDC5)
- CNN1 (centromere-binding protein CNN1)
- CUB1 (Cub1p)
- CCT3 (chaperonin-containing T-complex subunit CCT3)
- KIN3 (serine/threonine protein kinase KIN3)
- MUM2 (Mum2p)
- RPB3 (DNA-directed RNA polymerase II core subunit RPB3)
- VAC7 (Vac7p)
- STV1 (H(+)-transporting V0 sector ATPase subunit a)
- ASK1 (Ask1p)
- DSN1 (MIND complex subunit DSN1)
